Set: Human papillomavirus type 26 early protein (gene: E1)
Species: Homo sapiens
Database: Enrichr library Virus-Host PPI P-HIPSTer 2020
Set type: human proteins that interact, or are predicted to interact, with a virus or viral protein
Resource: http://phipster.org/

Genes (18):
- CTNNB1 (catenin beta 1)
- YWHAE (tyrosine 3-monooxygenase/tryptophan 5-monooxygenase activation protein epsilon)
- YWHAQ (tyrosine 3-monooxygenase/tryptophan 5-monooxygenase activation protein theta)
- ATM (ATM serine/threonine kinase)
- YWHAH (tyrosine 3-monooxygenase/tryptophan 5-monooxygenase activation protein eta)
- TERF2 (telomeric repeat binding factor 2)
- SRC (SRC proto-oncogene, non-receptor tyrosine kinase)
- ESR1 (estrogen receptor 1)
- NPM1 (nucleophosmin 1)
- ELAVL1 (ELAV like RNA binding protein 1)
- TK1 (thymidine kinase 1)
- YWHAG (tyrosine 3-monooxygenase/tryptophan 5-monooxygenase activation protein gamma)
- YWHAB (tyrosine 3-monooxygenase/tryptophan 5-monooxygenase activation protein beta)
- SFN (stratifin)
- YWHAZ (tyrosine 3-monooxygenase/tryptophan 5-monooxygenase activation protein zeta)
- STAT1 (signal transducer and activator of transcription 1)
- GRB2 (growth factor receptor bound protein 2)
- VCP (valosin containing protein)
